GO term: oxidoreductase activity, acting on a sulfur group of donors, oxygen as acceptor
Species: Mus musculus
Database: Gene Ontology annotations
Description: Catalysis of an oxidation-reduction (redox) reaction in which a sulfur-containing group acts as a hydrogen or electron donor and reduces oxygen.
Identifier: GO:0016670
Synonyms: oxidoreductase activity, acting on sulphur group of donors, oxygen as acceptor
Parent terms: is a oxidoreductase activity, acting on a sulfur group of donors
Child terms with annotated genes: prenylcysteine oxidase activity (2); sulfite oxidase activity (1); thiol oxidase activity (6); methanethiol oxidase activity (2); formylglycine-generating oxidase activity (1)
Aspect: molecular function
Evidence codes: IEA electronic annotation

Genes annotated directly (2):
- Pcyox1 (prenylcysteine oxidase 1): enables, IEA
- Pcyox1l (prenylcysteine oxidase 1 like): enables, IEA

Further genes annotated to more specific terms (10):
Ero1a, Ero1b, Gfer, P4hb, Qsox1, Qsox2, Selenbp1, Selenbp2, Sumf1, Suox
